Organism: Mus musculus
Source: miEAA, miRBase Seed family mature

microRNAs (1):
- mmu-miR-377-3p

microRNA set: UCACACA
